Gene list: Inferior olivary complex
Species: Mus musculus
Database: Enrichr library Allen Brain Atlas
Set type: genes expressed above or below the brain average in a brain structure
Resource: http://www.brain-map.org/

Up-regulated or higher (301):
A2m, Aass, Abtb2, Adam29, Adcy7, Aif1, Alas2, Aldh1a1, Alox12, Alppl2, Ankmy1, Ano2, Anxa9, Apcs, Aqr, Ar, Arl14, Arl9, Atp10b, Atp1b4, B4galt4, Baz2b, Bbs10, Bnipl, Bpifb2,
Btc, Btg4, Bub1, C1ORF106, C1ORF74, C1qb, C20ORF195, C2cd4a, C2ORF61, C3ORF52, C9ORF43, Casp2, Casp8ap2, Cav1, Ccdc34, Ccna1, Ccne2, Cd274, Cenpk, Cenpp, Cfi, Chpt1, Chst3, Cideb, Cldn8,
Cngb3, Cnih3, Col4a3, Cop1, Cpxm2, Crabp2, Cradd, Creb3l1, Crebzf, CSHL1, Csrp2, Ctrl, Dapk2, Dcst1, Dcstamp, Dhrs9, Dkk4, Dnase1l3, Dock11, Dpt, Dpysl4, Ears2, Ebf2, Edn2, Efhd1,
Elf4, Emp3, Ephb4, Ephx3, Eri1, Erp27, Fam124b, Fam170a, Fbxl9, Fmn1, Frem2, Frs3, Fxyd3, Fzd5, G3bp1, Gata5, Gba1, Gbe1, Gbx2, Gcnt3, Gemin4, Gfap, Gja8, Gjd2, Golga4,
Gpha2, Gphb5, Gpn3, Gpr88, Gpx7, Grin3b, H3c8, Hcrtr2, Heatr6, Hnf4a, Hs1bp3, Icam1, Igf1, Igfbp1, Il15ra, Il1r2, Il20ra, Il20rb, Impa2, Irf7, Itgae, Kcne3, Kcng1, Kcnj12, Kdm2b,
Klhl31, Klkb1, Krtap15-1, Lat, Lefty2, LGALS9B, Lgsn, Lmo2, Lox, Lrrc10b, Lrrc42, Lrrc52, Lrrc69, Ly75, Lyplal1, Mad2l1, Magee2, Mapk12, Marchf1, Mast4, Mc3r, MMP23B, Mmp3, Mogat1, Morn3,
Mpz, Mtrf1l, Mybpc2, Myh7, Myot, Nalf1, Nek8, Nemp1, Nfe2l2, Nhej1, Nkain3, Nlrp12, Nlrp5, Nlrp9b, Nod2, Npm3, Nr3c2, Tec, Nudcd2, Nufip1, Ocm, Opn4, OR2T8, Or2v2, OR3A3,
Or4b1, Or52l1, Or5a1, Ostn, Ovca2, Pard6g, Parp16, Pate2, Pax7, Pcolce, Pcsk4, Pde1c, Pkd1l1, Pkd1l3, Pkhd1l1, Pla2g4a, Plac8, Plcb2, Plin1, Pmel, Pou2f3, Pou4f1, Pou4f3, Ppp1r42, Prdm6,
Prkd3, Prss45, Pspn, Pter, Ptk7, Ptpmt1, Ptpn18, Pts, Rad51c, Ranbp6, Rbbp8, Rbm44, Rbm4b, Rbmx2, Rcl1, Reg3g, Relb, Rims4, Riok1, Rpe65, Rps13, Rras, SAA2-SAA4, Samd11, Samd3,
Saxo1, Sdr16c5, Selenov, Sema4a, Sema5b, Setbp1, Shh, Shisal1, Shq1, Sit1, Slamf9, Slc18a1, Slc25a24, Slc29a2, Slc33a2, Nat2, Slc44a4, Slc7a6os, SLCO6A1, Slfnl1, Smarca4, Smtn, Sox6, Spmap2l, Spns3,
Srms, Srpk3, Stag3, Sycn, Sycp3, Sytl4, Tada2a, Taf1d, Tbx15, Tcfl5, Tent5d, Tex12, Tgm5, Thsd4, Timp1, Tmem160, Tmem204, Tmem220, Tmem236, Tmem95, Tmtc2, Tnni3, Top2a, Traf4, Tram2,
Trib3, Trim28, Troap, Trpm1, Tssk2, Ugt2b5, Ugt3a1, Unc119, Usp50, Vps13c, Wbp2nl, Wdr72, Wfdc5, Xkr9, Zbtb10, Zbtb6, Zdhhc4, Zfp341, Zfp474, Zfp518a, ZNF208, ZNF267, ZNF362, ZNF408, ZNF567,
Zpbp

Down-regulated or lower (300):
Acat1, Actb, Adam23, Ahsa1, Ak1, Ank3, Anxa6, Aplp2, Apoe, Arcn1, Arhgef6, Arid4a, Arih2, Dok1, Aspscr1, Atad3a, Atat1, Atcay, Atl3, Atp1b1, Atp1b2, Atp5pd, Atp6ap1, Azi2, Bbc3,
Bcan, Bcl6, Bex1, Blk, Bptf, C16ORF45, Ca8, Cacna2d3, Calr, Capns1, Cavin3, Cbfa2t2, Cdc27, Chd4, Ckb, Clic1, Cnot9, Cnpy3, Cops7a, Cox6b1, Creb3l2, Cs, Cst3, Cul1, Cul4a,
Dclk2, Def8, Dffb, Dhrs7b, Dmap1, Dmtf1, Dnaaf11, Dnai4, Dnaja3, Dnmt1, Dop1a, Dpp6, Dtnb, Dus3l, Edc4, Eed, Egfl8, Eif2b1, Eif3c, Eif3e, Eif3h, Eif3i, Eif4a2, Eif4g1, Elovl4,
Ep400, Ereg, Extl2, Faim2, Fbh1, Fbxo21, Fgfr3, Fkbp15, Fkbp4, Fkbp6, Flot1, Flywch1, Gabbr2, Gabra1, Gak, Gars1, Gdap1l1, Gde1, Gfm2, Git2, Gpi1, Gsg1, Habp4, Haghl, Herc3,
Hnrnph1, Hoxd9, Hsbp1, Hspa4l, Hspa5, Hspa9, Ifnar1, Igfbp7, Ireb2, Itgb6, Itm2a, Jun, Kcnc1, Kcnc2, Kcnq1, Kdelr1, Kdm6b, Kif22, Klhdc3, Klhl11, Lbh, Leprotl1, Lhx9, Lin37, Lmcd1,
Loxl3, Lrrc4b, Ly6e, Macroh2a2, Magee1, Map2k4, Map2k7, Map3k9, Mapk8ip1, Mapkapk5, Marchf7, Mast2, Matr3, Mdh1, Mllt1, Mlph, Mon1b, Mpst, Mrpl13, Mrpl2, Mrpl27, Mrpl30, Mrpl38, Mrpl43, Mrpl51,
Mrpl58, Mrps10, Mrto4, Mta3, Psap, Mthfr, Myd88, N4bp3, Nap1l5, Naxd, Ncam2, Ncln, Ndfip1, Ndufa10, Ndufa5, Ndufb11, Necap1, Neu3, Nfe2l1, Nfkbiz, Nphp3, Ntan1, Nudt15, Nudt3, Nup50,
Nxf1, Olig1, Olig2, Ormdl3, Osbp2, Osbpl2, P3h4, Pabir1, Pacsin1, Paf1, Pafah1b1, Pcnx1, Pdzd2, Pfkp, Phf1, Phf10, Pigs, Pik3r2, Pla2g4e, Pld2, Plxnb3, Pmvk, Pnp, Pou3f2, Ppa2,
Ppp1r18, Ppp1r26, Ppp2r3a, Ppp2r5b, Prcc, Prdm11, Prpf18, Prpf19, Prpf6, Psmb11, Psmd14, Psmg1, Ptges3, Lars1, Rangap1, Rela, Rhpn2, Rnf141, Rnf145, Rnf208, Rpl24, Rplp0, Rps6kb2, Rrs1, Rtn4,
Samsn1, Sarnp, Scg5, Sec11c, Sec13, Sem1, Serinc1, Serpinb8, Sf3a1, Sfrp5, Sh3gl2, Skp1, Slain1, Slc25a10, Slc27a1, Slc29a3, Slc39a4, Slc9a7, Smap2, Snap25, Snrpa1, Snx3, Sorl1, Spag7, Spop,
Sqstm1, Srpk1, Ssrp1, Stip1, Sv2a, Sympk, Syn2, Syngr2, Tbcb, Tcaf1, Tcp1, Tecrl, Thrap3, Tlcd3b, Tm2d3, Tmcc1, Tmed10, Tmem165, Tmem214, Tmem234, Tmx2, Tprg1l, Trappc2, Trappc5, Trmt2a,
Trpc4ap, Trpm7, Tsg101, Tspyl4, Txndc16, Ubl3, Ubl4b, Ubl5, Ubqln1, Uhmk1, Usf2, Usp19, Usp20, Usp24, Usp4, Vgf, Vps28, Xpo6, Rad51, Ywhae, Ywhah, Zfp12, Zfp385a, Zfp445, ZNF416
